Relations of Homo sapiens RPS18 in MSigDB transcription factor motif sets, through Pathway Commons

RPS18 has its expression controlled by ELK1; ETS1; FOXF2; GABPA; GABPB1; GABPB2; MYOD1.